Organism: Homo sapiens
Source: Harmonizome dataset SynGO Synaptic Gene Annotations
Set type: biological term
Association: gene-biological terms associations from curated gene annotations
Measurement: association by literature curation

Genes (9):
- CTBP1 (C-terminal binding protein 1)
- ABI2 (abl interactor 2)
- SYN3 (synapsin III)
- SYN2 (synapsin II)
- DOCK1 (dedicator of cytokinesis 1)
- PCLO (piccolo presynaptic cytomatrix protein)
- CTNNB1 (catenin beta 1)
- BSN (bassoon presynaptic cytomatrix protein)
- ABI1 (abl interactor 1)

Set: synaptic vesicle clustering
The process that results in grouping synaptic vesicles, prior to release, at a specialized patch of the presynaptic membrane referred to as the active zone. (Gene Ontology, GO_0097091)
